# PMC4311259-srep08153-s1.pdf-43-CAA TSHZ1

Organism: Homo sapiens
Source: Enrichr library Rummagene transcription factors
Set type: gene sets mined from supplementary tables of open-access papers
Resource: https://rummagene.com/

Genes (12):
- ATM (ATM serine/threonine kinase)
- DOCK11 (dedicator of cytokinesis 11)
- GLS (glutaminase)
- GLYAT (glycine-N-acyltransferase)
- GUCY2C (guanylate cyclase 2C)
- ITGA2B (integrin subunit alpha 2b)
- MPG (N-methylpurine DNA glycosylase)
- QPCT (glutaminyl-peptide cyclotransferase)
- SFXN1 (sideroflexin 1)
- TGM2 (transglutaminase 2)
- TSHZ1 (teashirt zinc finger homeobox 1)
- UGT8 (UDP glycosyltransferase 8)

Study: PMC4311259
